metencephalon development
Homo sapiens, miEAA, miRPathDB GO Biological process mature

microRNAs (12):
hsa-miR-126-3p, hsa-miR-133b, hsa-miR-138-5p, hsa-miR-18a-5p, hsa-miR-193b-3p, hsa-miR-200a-3p, hsa-miR-200b-3p, hsa-miR-324-5p, hsa-miR-429, hsa-miR-4467, hsa-miR-448, hsa-miR-708-5p
